# TG(16:0/22:2(13Z,16Z)/22:4(7Z,10Z,13Z,16Z))

Organism: Homo sapiens
Source: Harmonizome dataset HMDB Metabolites of Enzymes
Set type: metabolite
Association: protein-metabolite associations by manual literature curation
Measurement: association by literature curation

Genes (34):
APOA1, APOA4, APOA5, APOB, APOC3, APOE, CD36, CEL, CES1, CETP, CPT1A, CPT1B, CPT2, DGAT1, DGAT2, LIPA, LIPC, LIPE, LIPF, LIPG, LPL, MGLL, MOGAT1, MOGAT2, MOGAT3,
MTTP, P4HB, PLB1, PNLIP, PNLIPRP1, PNLIPRP2, PNPLA3, PNPLA4, SLC27A1

Link: http://www.hmdb.ca/metabolites/HMDB44408
